Organism: Homo sapiens
Source: Harmonizome dataset GeneRIF Biological Term Annotations
Set type: biological term
Association: gene-biological term associations from literature-supported statements describing functions of genes
Measurement: association by literature curation

Genes (939):
AARS2, ABCA3, ABCB1, ABCC1, ABCC2, ABCG2, ABL1, ACADM, ACE, ACE2, ACSL6, ACTB, ACTC1, ACTL6A, ACTN3, ACTN4, ACY1, ADA, ADAMTS13, ADAMTS19, ADCY6, ADD1, ADIPOQ, ADIPOR1, ADIPOR2,
ADIPQTL4, ADM, ADM2, ADORA1, ADORA2A, ADRA1A, ADRA1B, ADRA2A, ADRA2C, ADRB1, ADRB2, ADRB3, AFP, AGER, AGT, AGTR1, AGTR2, AHSG, AIP, AIRE, AKT1, ALAS1, ALB, ALDH2, ALMS1,
ALPL, AMBP, AMH, AMPD1, ANG, ANGPT2, ANK2, ANK3, ANKRD1, ANLN, ANXA2, APEX1, APLN, APOA1, APOBEC3G, APOE, APOH, APOL1, APP, AQP2, AQP5, AR, ARF1, ARL3, ASAH1,
ASIC3, ATF2, ATG16L1, ATL1, ATP2A2, ATP2A3, ATP6AP2, ATXN7, AVP, AVPR1A, AXL, AZF1, B2M, BAALC, BACE1, BAD, BAX, BCHE, BCKDHB, BCL10, BCL2, BDKRB1, BDKRB2, BDNF, BIK,
BIN1, BIRC5, BMI1, BMP15, BMP2, BMPR1A, BMPR2, BOLL, BRCA1, BRIP1, BSG, BTC, BUB1, BUB1B, C1QA, C1QBP, C2CD4B, C3, C4B, C5, CACNA1A, CACNA1C, CALB2, CALCA, CALCRL,
CALM1, CAMK2D, CAMP, CAPN1, CARD9, CARMIL1, CASP1, CASR, CAV1, CAV3, CBS, CCL15, CCL2, CCL21, CCL4, CCN1, CCN2, CCN3, CCNB1, CCND1, CCR2, CCR5, CD14, CD163, CD1B,
CD1D, CD27, CD274, CD276, CD28, CD34, CD40, CD40LG, CD55, CD69, CD70, CDC20, CDC25A, CDC42, CDKN1A, CDKN1B, CDKN2A, CEACAM1, CEACAM3, CEBPA, CEBPE, CEP152, CEP192, CES1, CFD,
CFH, CFHR5, CFL1, CFLAR, CFTR, CGA, CHEK2, CHGA, CHI3L1, CHUK, CITED2, CKB, CKMT1B, CLCN7, CLDN11, CLDN19, CLDN5, CLEC11A, CLOCK, CNR1, CNR2, COL4A3, COL4A4, COL4A5, COL6A1,
CORIN, COX17, CP, CPT2, CRABP2, CREM, CRLF2, CRLS1, CRP, CSF2, CSF3, CSK, CSRP3, CST3, CTF1, CTH, CTLA4, CTSA, CTSG, CUBN, CX3CL1, CXCL10, CXCL12, CXCL16, CXCL9,
CXCR4, CXCR6, CYBA, CYP11A1, CYP11B2, CYP19A1, CYP1A1, CYP27B1, CYP2C19, CYP2D6, CYP3A5, CYP7B1, DACH2, DAOA, DAZ1, DAZL, DBH, DCTN1, DDAH1, DDAH2, DDX3Y, DEFB1, DEL22Q11.2, DES, DGKH,
DGUOK, DHFR, DHPS, DHRS7C, DIAPH2, DICER1, DIDO1, DKK1, DLG1, DMC1, DMRT1, DPP4, DRD2, DUP2Q31.1, DUSP1, DYRK1A, E2F1, EDN1, EDNRA, EDNRB, EGFR, EHD3, EIF2AK2, EIF5A, ELN,
EMD, EN2, ENPP1, EPO, ERBB2, ERBB3, ERCC1, ERCC6L, ESR1, ESR2, ESRRA, F2, F2R, F2RL1, F3, F5, FAAH, FABP3, FABP4, FABP7, FADS2, FAM20A, FANCA, FANCD2, FAS,
FASLG, FBLN5, FCGR2A, FCGR3B, FCN1, FCN3, FGF1, FGF2, FGF21, FGF23, FGFR2, FGFR4, FIG4, FIGLA, FKBP1B, FLT1, FLT3, FMR1, FN1, FOXC1, FOXC2, FOXE1, FOXL2, FOXO1, FOXO3,
FOXO4, FOXP1, FOXP3, FOXP4, FRMD4B, FRZB, FSHR, FST, FSTL1, FSTL3, FXN, FXYD1, GALT, GATM, GBA2, GBX2, GC, GCLC, GDF15, GDF9, GFER, GHRL, GIP, GJA1, GLA,
GMNN, GNAQ, GNAS, GNB3, GNPTAB, GOSR2, GP1BA, GPR3, GPRC6A, GREM1, GRK2, GRK5, GSK3A, GSK3B, GSTM3, GSTP1, GUCA2B, GYS1, H19, HAMP, HAVCR1, HAVCR2, HBG2, HCFC1, HCRT,
HDAC4, HDAC5, HFE, HGF, HLA-B, HLA-DQA1, HLA-DRB1, HLA-G, HMGA2, HMGB1, HMOX1, HNF1B, HOPX, HP, HPGD, HPRT1, HPSE, HPX, HSD11B1, HSD17B4, HSP90AB1, HSPA1A, HSPA1B, HSPA4, HSPA5,
HSPD1, HTATIP2, HTR1A, HTR3B, HTR4, HTT, HYOU1, IAPP, ICAM1, ICOSLG, IER3, IFNB1, IFNG, IFNL3, IFNLR1, IGF1, IGF1R, IGF2, IGF2R, IGFBP1, IGFBP7, IGH, IGKC, IGL, IKZF1,
IL10, IL11, IL15, IL16, IL17A, IL17F, IL18, IL18BP, IL1A, IL1B, IL2, IL21, IL22RA1, IL2RG, IL32, IL33, IL33R, IL5, IL6, IL6ST, IL7, IL9, INCENP, INHA, INHBA,
INHBB, INS, INSIG1, INSL3, INSR, INVS, IQCB1, IRAK1, IRF8, IRS1, ISG15, ITGA4, ITGA5, ITGA8, ITGB1, ITLN1, ITPR2, JAK2, JPH2, KAT7, KCND3, KCNE1, KCNH2, KCNJ11, KCNQ1,
KCTD9, KDR, KEAP1, KIF14, KIR2DL2, KIR2DS2, KIR2DS3, KIR2DS4, KISS1, KITLG, KL, KLF15, KLF6, KLK1, KLRB1, KLRC2, KLRK1, KMT2A, KRAS, KRT18, KRT4, KRT8, LAMA4, LAMC1, LAMC2,
LAMTOR2, LARS2, LCN2, LECT2, LEP, LEPQTL1, LEPR, LGALS1, LGALS3, LGALS9, LHX8, LIF, LIG4, LILRB4, LINC-PINT, LMNA, LMNB1, LOX, LRG1, LRP2, LRRK2, LTBP2, LUC7L3, LUM, MAD2L1,
MADD, MAP4, MAPK14, MAPK8, MAPT, MARCO, MBL2, MC2R, MCAM, MCM4, MDK, MDM2, MECP2, MEF2C, MEIS1, MET, MFAP2, MFAP5, MGP, MICA, MIR1-1, MIR122, MIR125B1, MIR137, MIR146A,
MIR150, MIR155, MIR181A2, MIR18A, MIR192, MIR194-1, MIR196A2, MIR199B, MIR208B, MIR210, MIR212, MIR25, MIR30A, MIR34A, MIR423, MIR494, MIR499A, MIR503, MIR548C, MIR665, MKI67, MLPH, MMP1, MMP13, MMP2,
MMP3, MMP8, MMP9, MPO, MPV17, MRC1, MSH4, MSH5, MSLN, MSMB, MSTN, MT-CYB, MTHFR, MUC1, MUC16, MUC4, MVK, MYBPC3, MYC, MYCN, MYF5, MYH10, MYH7, MYH9, MYL2,
MYL9, MYSM1, NANOG, NANOS3, NDC80, NDE1, NEWENTRY, NFATC2, NFKB1, NFKBIA, NISCH, NKX2-1, NLRP14, NLRP5, NOBOX, NOD1, NOD2, NOL3, NOS1, NOS2, NOS3, NOX5, NPHP1, NPHP3, NPM1,
NPPA, NPPB, NPPC, NPR2, NPY, NR0B1, NR3C1, NR3C2, NR5A1, NREP, NRG1, NSD1, NSUN2, NTRK2, NUP210, NUPR1, NUTF2, OCLN, OGG1, OPA1, ORM1, OXT, P2RX7, PAK1, PARP1,
PAX2, PBX1, PCMT1, PDCD1, PDCD1LG2, PDE5A, PDGFB, PDGFRA, PDIA3, PDPK1, PEPD, PER3, PES1, PGF, PGK1, PGR, PGRMC1, PHOX2B, PI4KA, PINK1, PITX2, PKD1, PKD2, PLA2G7, PLAC1,
PLCZ1, PLD1, PLK1, PLK4, PLN, POF1B, POLG, POMC, PON1, POPDC1, POSTN, POU2F1, POU5F1, PPARA, PPARG, PPARGC1A, PPARGC1B, PPP1R1A, PPP1R2, PPP2R1A, PPRC1, PRDM1, PREPL, PRF1, PRKAA2,
PRKACA, PRKAR1A, PRKAR2A, PRKCA, PRKG1, PRKN, PRL, PRNP, PROC, PROK1, PROM1, PTEN, PTGDS, PTGER3, PTGER4P3, PTGS2, PTH, PTH1R, PTHLH, PTK2B, PTPN1, PTPN22, PTPN6, PTTG1, PTX3,
RAB11FIP2, RAB27A, RAC1, RAD51, RAMP1, RAMP2, RAMP3, RAN, RAPGEF3, RASSF1, RB1, RBBP8, RBP4, RECQL4, REG3A, REN, RET, RETN, RGN, RGS2, RGS3, RNF2, ROCK1, ROR2, RORA,
RORC, RPA1, RPL10, RTN4, RUNX2, RXFP2, RYR2, S100A1, S100A12, S100A8, S100A9, S100B, SAA1, SALL4, SAMD9, SARS1, SBDS, SCARB2, SCG2, SCN5A, SCNN1A, SCO1, SELE, SEMA4D, SERPINA5,
SERPINC1, SERPINE1, SETX, SF3B1, SFTPB, SFTPC, SGK1, SHOX, SIRT1, SIX2, SKP2, SLC12A1, SLC12A3, SLC22A1, SLC22A12, SLC22A6, SLC27A5, SLC29A3, SLC2A1, SLC2A4, SLC2A9, SLC4A1, SLC6A4, SLC7A1, SLC8A1,
SLC9A1, SLCO1B1, SLCO2B1, SLCO4C1, SLX4, SMAD3, SMAD7, SMN1, SMPD1, SOCS3, SOD1, SOD2, SOD3, SOST, SOX10, SPAST, SPO11, SPON2, SPP1, SQSTM1, SREBF1, SREBF2, SRF, ST2, STAR,
STAT1, STAT2, STAT3, STC1, STIL, STMN1, SUCLG1, SUFU, SVIL, SYP, TAC1, TACR3, TAF7L, TAFAZZIN, TANK, TARDBP, TAS2R38, TBX5, TCF7L2, TERC, TERF2, TERF2IP, TERT, TEX15, TFAM,
TFF3, TFPI, TFRC, TG, TGFB1, TGFBR1, TGFBR3, THBS1, THPO, TIMP1, TIMP2, TIMP3, TIMP4, TINAG, TINF2, TIRAP, TJP1, TJP2, TK2, TLR2, TLR3, TLR4, TLR5, TMEM43, TMSB4X,
TNC, TNF, TNFAIP3, TNFRSF11B, TNFRSF1A, TNFRSF1B, TNFRSF25, TNFRSF8, TNFSF11, TNFSF12, TNFSF13B, TNNI1, TNNI3, TNNT1, TNNT2, TP53, TP53BP2, TP63, TPH1, TPM1, TPO, TREX1, TRIM63, TRMT11, TRMU,
TRPC3, TRPC6, TSHB, TTN, TTR, TUBB, TWNK, TXN, TYMP, TYMS, UBC, UCN, UCN2, UCP2, UGT1A1, UNC93B1, USP22, UTS2, VAC14, VCAM1, VDR, VEGFA, VEGFB, VHL, VIP,
VNN1, VWF, WNT4, WT1, WWOX, XBP1, XPO6, XRCC4, XRCC5, YWHAG, YWHAZ, YY1, ZFPM2, ZNF365

Gene list: failure
